Organism: Rattus norvegicus
Source: miEAA, miRWalk GO mature

microRNAs (9):
- rno-let-7d-5p
- rno-miR-494-3p
- rno-let-7e-5p
- rno-miR-133a-3p
- rno-miR-30c-5p
- rno-let-7e
- rno-let-7a-5p
- rno-miR-290
- rno-miR-133b-3p

microRNA set: GO0035556 intracellular signal transduction
